# CDP-choline pathway

Organism: Candida albicans SC5314
Source: Gene Ontology annotations
Aspect: biological process
Evidence codes: IGI genetic interaction; ISS sequence or structural similarity

The phosphatidylcholine biosynthetic process that begins with the phosphorylation of choline and ends with the combination of CDP-choline with diacylglycerol to form phosphatidylcholine.

Genes annotated directly (2):
- PCT1 (choline-phosphate cytidylyltransferase): acts upstream of or within, ISS PMID:12787355
- SEC14 (phosphatidylinositol/phosphatidylcholine transfer protein): acts upstream of or within, IGI with SGD:S000004684 PMID:8896277

Identifier: GO:0006657
Synonyms: Kennedy pathway; phosphatidylcholine biosynthesis from choline
Parent terms: is a phosphatidylcholine biosynthetic process
